Organism: Rattus norvegicus
Source: miEAA, GO Annotations indirect mature

microRNAs (6):
- rno-miR-125a-3p
- rno-miR-125a-5p
- rno-miR-181c-5p
- rno-miR-199a-5p
- rno-miR-27a-3p
- rno-miR-455-5p

microRNA set: lipopolysaccharide immune receptor activity (GO:0001875)
